# oxygen sensor activity

Organism: Mus musculus
Source: Gene Ontology annotations
Aspect: molecular function
Evidence codes: IEA electronic annotation; IMP mutant phenotype; ISO sequence orthology; ISS sequence or structural similarity

Binding to and responding, e.g. by conformational change, to changes in the cellular level of oxygen (O2).

Genes annotated directly (3):
- Ndufs2 (NADH:ubiquinone oxidoreductase core subunit S2): enables, IMP PMID:26437605; IMP PMID:29887397; IMP PMID:30922174; ISO; 1 more
- Egln2 (egl-9 family hypoxia-inducible factor 2): enables, ISS; IEA; ISO
- Park7 (Parkinson disease (autosomal recessive, early onset) 7): enables, IMP (part of detection of oxidative stress) PMID:17766438

Identifier: GO:0019826
Parent terms: is a molecular sensor activity
